Organism: Homo sapiens
Source: ChEA3 tissue library, retina
Content: genes co-expressed with the factor in samples of this tissue

Co-expressed genes (300):
TMEM185A, RAB1A, POLDIP3, PRMT2, ATXN10, KCNE2, PEX5, CSNK1E, AHCYL2, ARNT2, GID8, RXRB, GSPT2, MRFAP1, SUPT5H, MYRIP, RRAGA, STK24P1, SGCG, TRAFD1, ZNF416, SLC39A6, VSIG10L, GGA3, THRA,
VPS39, SEC24C, RP11-298I3.5, ATG4A, GOT2P3, SRP14, PNPLA3, VPS33B, PEX11B, RP1-152L7.5, NEDD4L, RTL6, BLCAP, PHKA2, USP27X, RP11-159J3.1, SRR, CLGN, XXBAC-B444P24.10, APP, HHATL, ANG, HSF4, KAT14, LGMNP1,
MORF4L1, LCNL1, RDH11, TATDN2P3, NRBP2, IL6STP1, SPCS2P4, ZCCHC3, ARMCX6, JSRP1, ZNF174, RSAD1, TVP23C-CDRT4, HSPE1P3, RNASE1, GRAMD4, RP11-949J7.8, TACC1, SH3BGRL, NLGN2, BAHCC1, CTB-50E14.5, EOLA1, CTA-313A17.3, RPL23AP49,
FAM32A, OPCML, MORN4, ZMYM3, SARAF, RASL12, BEST1, GTF2IRD2P1, VTI1B, KRT10-AS1, ZNF304, APLN, CFDP1, MAGED2, CTD-2207O23.12, CD79A, TCEAL4, FBXO7, ITPRID2, ACAD8, MBTPS2, TMEM14A, C19orf12, PIANP, ARHGEF37,
MAGEH1, EIF3L, ZFAND5, MTSS1, STK24, BRK1, ELMO2, PARM1, CRYL1, GJB1, PIP4P2, KREMEN1, TRPM3, GABARAP, ABHD2, ZFP57, USP51, UBE2L6, FXYD1, RP11-529K1.3, LAMP2, PSAP, ZNF497, ARL2BP, BCRP3,
PAF1, RPL23AP96, HIBADH, SHLD1, RRAGB, RP11-51F16.9, PDIA2, RP11-413E6.11, ZRSR2, ARMCX2, UBE2R2, FAHD2CP, RP11-903H12.5, OSBPL7, SNTB1, RTL5, AMZ2P1, HOMER2, STRIP2, ATP5PBP5, AP1S2, IZUMO4, ARHGEF6, CETN2, TMEM254,
TATDN2, DYNLL2, AP2M1, SNX12, TMEM186, BAHD1, DLGAP4, GEMIN8, IVD, CTB-147C22.3, DAZAP2, PIP4K2B, RP11-64B16.2, PLIN4, TMCC3, SHANK2, TMED10, FAM13A, AC006116.27, EIF4EBP2, PABPC5, GLYR1, RP11-889L3.4, ZNF671, RP11-278L15.4,
CHKB, WDR6, TPMTP4, PATZ1, RPSAP14, GPRASP2, S100A1, RPL24P2, RWDD4P2, SMARCD3, ATMIN, AC104534.3, CENPBD1P, AARSD1, MFAP1, TBKBP1, RPL41, SLC44A2, AC007325.3, AC023491.1, CILP2, RP11-463O9.1, RPS9, GSTA1, RP11-345J13.1,
TEX261, TGDS, SUMO3, AAR2, NPFFR1, MAMLD1, ATP5PO, UBQLN2, LRP8, WDR82, RP11-468E2.1, PYGO2, TBX22, PPIL2, MICU1, FTH1P7, CAPN3, TAB2, SERPINF1, CTD-3214H19.4, RNF185, CBY1, TMEM8B, GMPR2, ERLIN2,
BEX3, EFR3B, PEX12, SNRNP70, TINF2, NOAZFP, RNF167, AC069368.3, CTD-2073O6.1, MAU2, LINC00266-2P, AC074141.1, TYRP1, GOLGA8N, C1R, PNMA1, RGL1, NBDY, EDC3, RP11-343C2.11, EPHX3, SMARCB1, TTLL1, ALAD, CYBRD1,
ENPP2, GOT2P2, SERPINE3, SCGB1D2, ZNF222, BMP7, RPL7P1, C14orf180, SULT1A3, TRPM1, OAZ2, RP11-514P8.7, PLPPR2, RING1, HPS3, RCN1P2, SNU13, DTNA, OR2C1, RAB6A, SIX3, SPIN2B, TSPAN5, LPCAT3, LPIN2,
PCIF1, GALNT1, MORF4L2, TMEM245, SNRPD3, TUBG2, PIAS3, MAGED1, RAB27A, TAFAZZIN, SF3B2, TRAPPC2B, SNCA, LYRM9, AURKC, ATP5MC2, SLC2A12, SLC25A17, H1-9P, SNRPFP1, ADRA2B, BTF3P15, LMBRD1, AC015688.3, AMOT

Transcription factor: HSFX1 (heat shock transcription factor family, X-linked 1)
